# blood in lymph vessels

Organism: Mus musculus
Source: Mouse Genome Informatics, Mammalian Phenotype annotations of single-gene genotypes

abnormal presence of constituents of blood not normally found in lymph vessels

Genes whose perturbation gives this phenotype (45):
- 1700067K01Rik (RIKEN cDNA 1700067K01 gene): 1700067K01Rik<tm2a(KOMP)Wtsi>/1700067K01Rik<tm2a(KOMP)Wtsi>
- Actn4 (actinin alpha 4): Actn4<tm1a(EUCOMM)Wtsi>/Actn4<tm1a(EUCOMM)Wtsi>
- Adcy9 (adenylate cyclase 9): Adcy9<tm1b(EUCOMM)Wtsi>/Adcy9<tm1b(EUCOMM)Wtsi>
- Atg16l1 (autophagy related 16 like 1): Atg16l1<tm1a(EUCOMM)Wtsi>/Atg16l1<tm1a(EUCOMM)Wtsi>
- B9d2 (B9 protein domain 2): B9d2<tm1a(EUCOMM)Wtsi>/B9d2<tm1a(EUCOMM)Wtsi>
- Brd2 (bromodomain containing 2): Brd2<em1(IMPC)Wtsi>/Brd2<em1(IMPC)Wtsi>
- Capza2 (capping actin protein of muscle Z-line subunit alpha 2): Capza2<tm1b(KOMP)Wtsi>/Capza2<tm1b(KOMP)Wtsi>
- Cbx6 (chromobox 6): Cbx6<tm1a(EUCOMM)Wtsi>/Cbx6<tm1a(EUCOMM)Wtsi>
- Celf4 (CUGBP, Elav-like family member 4): Celf4<tm1a(EUCOMM)Wtsi>/Celf4<tm1a(EUCOMM)Wtsi>
- Cfap53 (cilia and flagella associated protein 53): Cfap53<em1(IMPC)Wtsi>/Cfap53<em1(IMPC)Wtsi>
- Chst11 (carbohydrate sulfotransferase 11): Chst11<tm1a(KOMP)Wtsi>/Chst11<tm1a(KOMP)Wtsi>
- Col4a2 (collagen, type IV, alpha 2): Col4a2<em1(IMPC)Wtsi>/Col4a2<em1(IMPC)Wtsi>
- Coro1c (coronin, actin binding protein 1C): Coro1c<tm1a(KOMP)Wtsi>/Coro1c<tm1a(KOMP)Wtsi>
- Cpt2 (carnitine palmitoyltransferase 2): Cpt2<tm1b(KOMP)Wtsi>/Cpt2<tm1b(KOMP)Wtsi>
- Crim1 (cysteine rich transmembrane BMP regulator 1): Crim1<em1(IMPC)Wtsi>/Crim1<em1(IMPC)Wtsi>
- Dmxl2 (Dmx-like 2): Dmxl2<tm1a(EUCOMM)Wtsi>/Dmxl2<tm1a(EUCOMM)Wtsi>
- Ehbp1l1 (EH domain binding protein 1-like 1): Ehbp1l1<tm1a(EUCOMM)Wtsi>/Ehbp1l1<tm1a(EUCOMM)Wtsi>
- Flvcr2 (feline leukemia virus subgroup C cellular receptor 2): Flvcr2<tm1a(EUCOMM)Hmgu>/Flvcr2<tm1a(EUCOMM)Hmgu>
- Fut8 (fucosyltransferase 8): Fut8<em1(IMPC)Wtsi>/Fut8<em1(IMPC)Wtsi>
- Gm5544 (predicted gene 5544): Gm5544<tm1a(KOMP)Wtsi>/Gm5544<tm1a(KOMP)Wtsi>
- H13 (histocompatibility 13): H13<tm1b(KOMP)Wtsi>/H13<tm1b(KOMP)Wtsi>
- Hmgxb3 (HMG box domain containing 3): Hmgxb3<tm1a(EUCOMM)Wtsi>/Hmgxb3<tm1a(EUCOMM)Wtsi>
- Kifbp (kinesin family binding protein): Kifbp<tm1a(KOMP)Wtsi>/Kifbp<tm1a(KOMP)Wtsi>
- Ltap1 (lipid transport auxiliary protein 1): 4933434E20Rik<tm1a(EUCOMM)Wtsi>/4933434E20Rik<tm1a(EUCOMM)Wtsi>
- Morc2a (microrchidia 2A): Morc2a<em1(IMPC)Wtsi>/Morc2a<em1(IMPC)Wtsi>
- Mybphl (myosin binding protein H-like): Mybphl<tm1a(KOMP)Wtsi>/Mybphl<tm1a(KOMP)Wtsi>; Mybphl<tm1b(KOMP)Wtsi>/Mybphl<tm1b(KOMP)Wtsi>
- Myo9a (myosin IXa): Myo9a<tm1b(EUCOMM)Wtsi>/Myo9a<tm1b(EUCOMM)Wtsi>
- Npat (nuclear protein in the AT region): Npat<tm1b(EUCOMM)Wtsi>/Npat<tm1b(EUCOMM)Wtsi>
- Ogdh (oxoglutarate (alpha-ketoglutarate) dehydrogenase (lipoamide)): Ogdh<tm1e(KOMP)Wtsi>/Ogdh<+>
- Pdzk1 (PDZ domain containing 1): Pdzk1<tm2b(EUCOMM)Wtsi>/Pdzk1<tm2b(EUCOMM)Wtsi>
- Pierce1 (piercer of microtubule wall 1): Pierce1<tm2b(EUCOMM)Wtsi>/Pierce1<tm2b(EUCOMM)Wtsi>
- Prmt7 (protein arginine N-methyltransferase 7): Prmt7<tm1a(EUCOMM)Wtsi>/Prmt7<tm1a(EUCOMM)Wtsi>
- Psph (phosphoserine phosphatase): Psph<tm1a(EUCOMM)Hmgu>/Psph<tm1a(EUCOMM)Hmgu>
- Pth1r (parathyroid hormone 1 receptor): Pth1r<tm1a(EUCOMM)Hmgu>/Pth1r<tm1a(EUCOMM)Hmgu>
- Rala (Ras like proto-oncogene A): Rala<tm1a(EUCOMM)Wtsi>/Rala<tm1a(EUCOMM)Wtsi>
- Setd5 (SET domain containing 5): Setd5<tm1a(EUCOMM)Wtsi>/Setd5<+>
- Sh3pxd2a (SH3 and PX domains 2A): Sh3pxd2a<tm1b(EUCOMM)Wtsi>/Sh3pxd2a<tm1b(EUCOMM)Wtsi>
- Slc5a7 (solute carrier family 5 (choline transporter), member 7): Slc5a7<tm1a(KOMP)Wtsi>/Slc5a7<tm1a(KOMP)Wtsi>
- Smg9 (SMG9 nonsense mediated mRNA decay factor): Smg9<tm1b(EUCOMM)Wtsi>/Smg9<tm1b(EUCOMM)Wtsi>
- Tent5c (terminal nucleotidyltransferase 5C): Tent5c<tm1b(KOMP)Wtsi>/Tent5c<tm1b(KOMP)Wtsi>
- Traf6 (TNF receptor-associated factor 6): Traf6<tm2a(EUCOMM)Wtsi>/Traf6<tm2a(EUCOMM)Wtsi>
- Trappc9 (trafficking protein particle complex 9): Trappc9<tm1a(EUCOMM)Wtsi>/Trappc9<tm1a(EUCOMM)Wtsi>
- Trim45 (tripartite motif-containing 45): Trim45<tm1a(KOMP)Wtsi>/Trim45<tm1a(KOMP)Wtsi>
- Xpnpep1 (X-prolyl aminopeptidase (aminopeptidase P) 1, soluble): Xpnpep1<tm1a(KOMP)Wtsi>/Xpnpep1<tm1a(KOMP)Wtsi>
- Zmynd11 (zinc finger, MYND domain containing 11): Zmynd11<em1(IMPC)Wtsi>/Zmynd11<em1(IMPC)Wtsi>

Identifier: MP:0013971
Parent terms: is a abnormal lymphatic system physiology
